Gene set: PMC3526356-supp Jem.20121387 JEM 20121387 sm.pdf-41-TET1 TET1
Species: Homo sapiens
Database: Enrichr library Rummagene transcription factors
Study: PMC3526356
Set type: gene sets mined from supplementary tables of open-access papers
Resource: https://rummagene.com/

Genes (47):
TEX15, TFDP1, TFDP3, TFPI, TGDS, TGFBR1, TGOLN2, THAP2, THUMPD1, TICAM2, TIMM9, TIPIN, TKTL1, TKTL2, TLCD4, TM2D1, TM4SF20, TMC8, TMCO1, TMED7, TMED7-TICAM2, TMEM106A, TMEM106B, TMEM169, TMEM174,
TMEM18, TMEM182, TMEM185B, TMEM215, TMEM220, TMEM41A, TMEM50A, TMEM64, TMEM67, TMLHE, TMPRSS11A, TMPRSS11F, TNFRSF21, TNS3, TOMM22, TOMM70, TPD52L3, TPK1, TPP1, TRA2B, TRAF3, TRAF5
